# absent behavior

Organism: Xenopus laevis
Source: Xenbase phenotype annotations

Absence of behavior.

Genes whose perturbation gives this phenotype (1):
- otud3.L (OTU deubiquitinase 3 L homeolog): morpholino injection PMID:36503125

Identifier: XPO:0128000
